mating projection septin ring
Schizosaccharomyces pombe, Gene Ontology annotations

A septin ring, i.e. a ring-shaped structure composed of septins and septin-associated proteins, located at the neck of a shmoo (mating projection). The septin ring in the neck of a shmoo may act as a barrier to localize mating factors in the shmoo tip.

Identifier: GO:0032175
Parent terms: is a septin ring; part of mating projection
Aspect: cellular component
Evidence codes: IDA direct assay

Genes annotated directly (4):
- spn2 (septin spn2): is active in, IDA PMID:20123972
- spn5 (meiotic septin Spn5): is active in, IDA PMID:20123972
- spn6 (septin Spn6): is active in, IDA PMID:20123972
- spn7 (meiotic septin Spn7): is active in, IDA PMID:20123972
